# open-angle glaucoma

Organism: Drosophila melanogaster
Source: Alliance of Genome Resources disease annotations
Evidence codes: IEA electronic annotation

A glaucoma characterized by optic nerve damage resulting in progressive loss of visual field and increased pressure in the eye due to trabecular blockage.

Associated genes (7):
- CG6867 (uncharacterized protein): implicated via orthology, IEA based on MYOC (Hsa)
- CG7560 (uncharacterized protein): implicated via orthology, IEA based on MTHFR (Hsa)
- Gmd (GDP-mannose 4,6-dehydratase): implicated via orthology, IEA based on GMDS (Hsa)
- hth (homothorax): implicated via orthology, IEA based on MEIS2 (Hsa)
- key (kenny): implicated via orthology, IEA based on OPTN (Hsa)
- Octbeta2R (Octopamine beta2 receptor): implicated via orthology, IEA based on ADRB2 (Hsa)
- Octbeta3R (Octopamine beta3 receptor): implicated via orthology, IEA based on ADRB2 (Hsa)

Further genes annotated to more specific terms (43):
- Ama (Amalgam)
- CG9799 (uncharacterized protein)
- croc (crocodile)
- DIP-alpha (Dpr-interacting protein alpha)
- DIP-beta (Dpr-interacting protein beta)
- DIP-epsilon (Dpr-interacting protein epsilon)
- DIP-eta (Dpr-interacting protein eta)
- DIP-gamma (Dpr-interacting protein gamma)
- DIP-iota (Dpr-interacting protein iota)
- DIP-kappa (Dpr-interacting protein kappa)
- DIP-lambda (Dpr-interacting protein lambda)
- DIP-theta (Dpr-interacting protein theta)
- DIP-zeta (Dpr-interacting protein zeta)
- Eaat1 (Excitatory amino acid transporter 1)
- Gs1 (Glutamine synthetase 1)
- Gs2 (Glutamine synthetase 2)
- GstT1 (Glutathione S transferase T1)
- GstT2 (Glutathione S transferase T2)
- GstT3 (Glutathione S transferase T3)
- GstT4 (Glutathione S transferase T4)
- Gycalpha99B (Guanylyl cyclase alpha-subunit at 99B)
- Hsp60A (Heat shock protein 60A)
- Hsp60B (Heat shock protein 60B)
- Hsp60C (Heat shock protein 60C)
- Hsp60D (Heat shock protein 60D)
- IKKepsilon (I-kappaB kinase epsilon)
- Loxl2 (Lysyl oxidase-like 2)
- mgl (Megalin)
- Mp (Multiplexin)
- Nos (Nitric oxide synthase)
- Ogg1 (8-oxoguanine DNA glycosylase)
- Opa1 (Optic atrophy 1)
- p53 (p53)
- sax (saxophone)
- Sod1 (Superoxide dismutase 1)
- Sod2 (Superoxide dismutase 2 (Mn))
- Sod3 (Superoxide dismutase 3)
- spo (spook)
- spok (spookier)
- Tehao (tehao)
- Tl (Toll)
- toy (twin of eyeless)
- Tsp (Thrombospondin)

Identifier: DOID:1067
Synonyms: compensated glaucoma; compensative glaucoma; glaucoma simplex; Open Angle Glaucomas; simple glaucoma; wide-angle glaucoma
Parent terms: is a glaucoma
Child terms with annotated genes: pigment dispersion syndrome (1); primary open angle glaucoma (36); hydrophthalmos (4); low tension glaucoma (15)
